Gene list: chondrocyte
Species: Danio rerio
Database: FishEnrichr library Phenotype GeneRIF Predicted zscore
Set type: genes predicted for the term from their co-expression with genes already linked to it

Genes (75):
- ackr3b (atypical chemokine receptor 3b)
- ajuba (ajuba LIM protein)
- akt2 (AKT serine/threonine kinase 2)
- alcamb (activated leukocyte cell adhesion molecule b)
- amotl2a (angiomotin like 2a)
- bmp2a (bone morphogenetic protein 2a)
- boc (BOC cell adhesion associated, oncogene regulated)
- cav1 (caveolin 1)
- cd2ap (CD2 associated protein)
- cdh2 (cadherin 2, type 1, N-cadherin (neuronal))
- cdon (cell adhesion associated, oncogene regulated)
- cemip2 (cell migration inducing hyaluronidase 2)
- cnn2 (calponin 2)
- col18a1a (collagen type XVIII alpha 1 chain a)
- col1a1b (collagen, type I, alpha 1b)
- col4a5 (collagen type IV alpha 5 chain)
- col4a6 (collagen, type IV, alpha 6)
- creb3l2 (cAMP responsive element binding protein 3 like 2)
- cxcl12b (C-X-C motif chemokine ligand 12b)
- cyp26b1 (cytochrome P450 family 26 subfamily B member 1)
- dld (deltaD)
- dlx3b (distal-less homeobox 3b)
- dusp6 (dual specificity phosphatase 6)
- enc3 (ectodermal-neural cortex 3)
- ephb4b (eph receptor B4b)
- erbb2 (erb-b2 receptor tyrosine kinase 2)
- fbn3 (fibrillin 3)
- fgfr1a (fibroblast growth factor receptor 1a)
- fgfr2 (fibroblast growth factor receptor 2)
- foxc1b (forkhead box C1b)
- frem1b (Fras1 related extracellular matrix 1b)
- fzd2 (frizzled class receptor 2)
- fzd7a (frizzled class receptor 7a)
- fzd7b (frizzled class receptor 7b)
- gli2a (GLI family zinc finger 2a)
- gli2b (GLI family zinc finger 2b)
- gpc4 (glypican 4)
- grhl1 (grainyhead like transcription factor 1)
- id1 (inhibitor of DNA binding 1, HLH protein)
- igf2bp1 (insulin like growth factor 2 mRNA binding protein 1)
- ism1 (isthmin 1)
- itgav (integrin subunit alpha V)
- jupa (junction plakoglobin a)
- krt8 (keratin 8)
- lama1 (laminin subunit alpha 1)
- lamb1a (laminin subunit beta 1a)
- lfng (LFNG O-fucosylpeptide 3-beta-N-acetylglucosaminyltransferase)
- mmp14a (matrix metallopeptidase 14a (membrane-inserted))
- net1 (neuroepithelial cell transforming 1)
- nog1 (noggin 1)
- notch3 (notch receptor 3)
- nrarpa (NOTCH regulated ankyrin repeat protein a)
- pard6gb (par-6 family cell polarity regulator gamma b)
- pes1 (pescadillo ribosomal biogenesis factor 1)
- plod1a (procollagen-lysine, 2-oxoglutarate 5-dioxygenase 1a)
- ptch2 (patched 2)
- rab11a (RAB11a, member RAS oncogene family)
- rasl11b (RAS-like, family 11, member B)
- sdc2 (syndecan 2)
- sec31a (SEC31 homolog A, COPII coat complex component)
- serpinh1b (serpin peptidase inhibitor, clade H (heat shock protein 47), member 1b)
- sfrp1a (secreted frizzled-related protein 1a)
- shhb (sonic hedgehog signaling molecule b)
- slit3 (slit homolog 3 (Drosophila))
- smo (smoothened, frizzled class receptor)
- sparc (secreted protein, acidic, cysteine-rich (osteonectin))
- tfap2c (transcription factor AP-2 gamma (activating enhancer binding protein 2 gamma))
- tp63 (tumor protein p63)
- vangl2 (VANGL planar cell polarity protein 2)
- vclb (vinculin b)
- wls (Wnt ligand secretion mediator)
- wnt5b (wingless-type MMTV integration site family, member 5b)
- yap1 (Yes1 associated transcriptional regulator)
- ybx1 (Y box binding protein 1)
- znf503 (zinc finger protein 503)
